HS1BP3 (Homo sapiens): relations recorded in curated interaction databases

HS1BP3 interacts with ABTB2 (IntAct/BioGRID) [PMID 28514442, 33961781]; ACOX1 (BioGRID) [PMID 33961781]; ANTXR2 (IntAct/BioGRID) [PMID 28514442, 33961781]; BCAR1 (BioGRID) [PMID 33001583]; BPIFA1 (BioGRID) [PMID 33961781]; CDK5RAP1 (BioGRID) [PMID 33961781]; CEP170 (IntAct/BioGRID) [PMID 26638075]; CORO1B (BioGRID) [PMID 35831314]; CTSG (BioGRID) [PMID 33961781]; CTU1 (BioGRID) [PMID 33961781]; DMXL2 (BioGRID) [PMID 33961781]; DNAAF9 (BioGRID) [PMID 33961781]; DSTYK (BioGRID) [PMID 33961781]; DYNC2H1 (BioGRID) [PMID 33961781]; FGFR3 (IntAct) [PMID 32814053]; GSN (IntAct) [PMID 32814053]; HBS1L (BioGRID) [PMID 33961781]; HCLS1 (HPRD) [PMID 10590261]; HTT (BioGRID) [PMID 33961781]; IFI30 (BioGRID) [PMID 35831314]; IREB2 (BioGRID) [PMID 33961781]; LIG1 (BioGRID) [PMID 35831314]; LONRF2 (BioGRID) [PMID 33961781]; MPO (BioGRID) [PMID 33961781]; NAA38 (BioGRID) [PMID 26344197].
HS1BP3 interacts with NARF (BioGRID) [PMID 33961781]; PDXDC1 (IntAct/BioGRID) [PMID 28514442, 33961781]; PRKN (BioGRID) [PMID 35256949]; PRPS1 (BioGRID) [PMID 33961781]; RAB7A (BioGRID) [PMID 34432599]; RAD50 (IntAct/BioGRID) [PMID 28514442, 33961781]; RWDD2B (BioGRID) [PMID 26186194, 33961781]; SELENBP1 (BioGRID) [PMID 33961781]; SPATA20 (BioGRID) [PMID 33961781]; SPRED1 (IntAct) [PMID 32814053]; SUPT20H (BioGRID) [PMID 33961781]; SUPT7L (BioGRID) [PMID 33961781]; TADA2B (BioGRID) [PMID 33961781]; TAF5L (BioGRID) [PMID 33961781]; TAF9B (BioGRID) [PMID 33961781]; TCHH (BioGRID) [PMID 33961781]; TCP10L (IntAct/BioGRID) [PMID 28514442, 33961781]; TMED3 (IntAct/BioGRID) [PMID 26186194, 28514442, 33961781]; TRIM67 (BioGRID) [PMID 36215168]; TYW1 (BioGRID) [PMID 33961781]; USP5 (BioGRID) [PMID 35831314]; VASP (BioGRID) [PMID 34079125]; VCP (BioGRID) [PMID 23383273]; ZDHHC17 (IntAct/BioGRID) [PMID 24705354].